Disease: Aarskog-Scott syndrome, X-linked
Species: Homo sapiens
Database: GenCC gene-disease validity submissions
Identifier: MONDO:0010589

Genes (1):
- FGD1 (FYVE, RhoGEF and PH domain containing 1): definitive (x-linked, ClinGen) PMID:7954831 PMID:10930571; strong (x-linked, Labcorp Genetics (formerly Invitae)) PMID:20082460 PMID:21739585; supportive (autosomal dominant, Orphanet); definitive (x-linked, G2P) PMID:7954831 PMID:10930571; 1 more
